regulation of histone H3-K9 methylation
Homo sapiens, miEAA, miRPathDB GO Biological process mature

microRNAs (12):
- hsa-miR-126-3p
- hsa-miR-148a-3p
- hsa-miR-155-5p
- hsa-miR-199a-5p
- hsa-miR-200a-3p
- hsa-miR-200b-3p
- hsa-miR-200c-3p
- hsa-miR-212-3p
- hsa-miR-342-5p
- hsa-miR-34a-5p
- hsa-miR-429
- hsa-miR-503-5p
